# PMC6347501 F3

Organism: Homo sapiens
Source: Enrichr library PFOCR Pathways 2023
Set type: genes read from a pathway figure of a published paper
Resource: https://pfocr.wikipathways.org/

Genes (10):
- GSK3B (glycogen synthase kinase 3 beta)
- LRP6 (LDL receptor related protein 6)
- PDK3 (pyruvate dehydrogenase kinase 3)
- LDHA (lactate dehydrogenase A)
- APC (APC regulator of Wnt signaling pathway)
- SMO (smoothened, frizzled class receptor)
- LRP5 (LDL receptor related protein 5)
- PDK2 (pyruvate dehydrogenase kinase 2)
- PDK1 (pyruvate dehydrogenase kinase 1)
- ABCG2 (ATP binding cassette subfamily G member 2 (JR blood group))

Study: PMC6347501
